microRNA set: WNT5B
Species: Homo sapiens
Database: miEAA, NPInter mature

microRNAs (1):
- hsa-miR-185-3p
